ZNF780B (zinc finger protein 780B)
Homo sapiens, ChEA3 tissue library, liver

Content: genes co-expressed with the factor in samples of this tissue

Co-expressed genes (300):
ZNF493 N4BP2L2 KANSL1L ZNF417 HYCC2 INO80D ZNF736 ZNF280D LRIG2 ZFP14 BRWD1 ZSCAN30 ZNF264 MON2 ZNF529 ZNF621 PUS7L ZNF141 ALG10B DOP1A CCNT2 NHLRC2 B4GALNT2 ZNF519 BIRC6
TAF1 KRIT1 TMEM161B ZBTB37 PHC3 ZNF445 ZNF562 PNISR GEN1 ZNF844 RBM26 ZNF700 SHPRH ABCA9 RICTOR ZNF776 ZNF37BP RRN3P1 CCDC125 ZNF507 ICE2 CARF UBN2 ZNF254 ZNF808
TTC21B ABI2 TBCK SMAD4 ZNF891 BLTP1 MBTD1 MPV17L TRIM52 NAPEPLD CLN5 ATAD2B ZKSCAN1 ZNF594 PUM2 DMTF1 MKLN1 RP11-1023L17.1 ATXN7 ZNF780A MDM4 UBR3 YTHDC2 MORC3 ZNF605
SFT2D2 ZNF789 SPEF2 ZNF708 RC3H1 MED13 POLR1HASP PRP4K ZNF655 ATM REV1 PIK3C3 ATF7IP XRN1 VPS13B ORC2 NFAT5 PCM1 ZNF548 ZNF790 INTU ZBTB44 RBM12B ABHD18 AGO3
ZNF470 SMC5 DDHD1 PEX1 PCF11 ZNF559 ZKSCAN8 NCOA2 ZNF471 IMPA1 ZNF440 FBXL4 LCOR TNRC6A SREK1 USP49 BRAF CCDC150 ZNF84 ZNF717 KMT2C NPIPB4 BDP1 RP11-9J18.1 TRPM7
CSPG4P12 DCDC1 APOL4 ZNF772 ZNF397 CFAP44 ZNF37A ADAMTSL3 NOPCHAP1 AFF1 ZNF345 FRK DDX6 CCDC144A MLLT10 MPHOSPH9 EPB41L4A INPP5B UBR2 PTAR1 EPB41L5 ZNF721 LRP6 ATOSA GABPB2
SPG11 ZNF8 FER ZNF260 CTD-2554C21.2 ZNF33A ZNF566 ZNF674 PHF3 ERI2 USF3 TAS2R13 BAZ2B ZNF546 DDI2 LRCH3 TIGD1 TRIM33 UTS2B ZNF33B UNC80 HEATR5B RPP14 POLK DYRK1A
NBPF9 CREBRF ATG2B PDP2 LNPEP FSIP2 NDUFS1 ZZZ3 LRRC74B SENP7 NKTR CFAP69 GTF2IP12 SHISA9 AKAP9 TET2 GUSBP1 SENP6 GOLGA8N ZNF587B VPS13C MDN1 ZNF234 ZMAT1 CEP43
EFCAB3 CHD9 BMS1P1 SETD2 NIBAN3 SCAI HELB ITPR2 C12orf60 CREB1 ERVW-1 LRRC37A2 DMXL2 TTN CCDC39 SLC22A25 AFG2A CLUHP3 POU5F2 MARF1 POU2F1 RBM33 LATS1 DICER1 RGPD8
TAF8 CNOT6L LINC01347 TRIM66 ZNF225 GADL1 CLASP2 CEP192 ADAM32 REV3L SMAD2 ALMS1 SCAND2P PAXBP1 ZNF510 MAP3K2 PARP14 DMXL1 ZNF44 GCC2 MED28 WDR7 USP6NL ZNF678 ZC3H6
GLB1L3 AC026348.1 NAIP RGPD3 ASTN2 STK33 LPAL2 CENPC SLF2 FAM228B AL023806.1 LCLAT1 ZNF829 PCMTD2 RAPGEF6 ZNF460 GPALPP1 PANK3 CCDC144BP CYB5R5 FNIP1 ZNF224 TAS2R30 ANKRD36 WDFY3
RP11-619A10.1 ZDHHC21 CAPS2 GUCY1A2 RP11-646I6.3 RNF169 EPC2 ZNF24 RALGAPA1 ERBIN FARP2 NUGGC RIF1 RAPH1 CCDC122 TDRD6 ZNF91 DDX50P1 MAGI2 ZNF43 MAGI3 SMC6 ITSN2 KPNA5 ANKRD20A19P
